# protein K63-linked ubiquitination (GO:0070534)

Organism: Rattus norvegicus
Source: miEAA, GO Annotations indirect mature

microRNAs (4):
rno-miR-351-3p, rno-miR-199a-5p, rno-miR-21-5p, rno-miR-146a-5p
